# medium-chain fatty acyl-CoA dehydrogenase activity

Organism: Macaca mulatta
Source: Gene Ontology annotations
Aspect: molecular function
Evidence codes: IBA biological aspect of ancestor; IEA electronic annotation

Catalysis of the reaction: a medium-chain 2,3-saturated fatty acyl-CoA + H+ + oxidized [electron-transfer flavoprotein] = a medium-chain trans-(2E)-enoyl-CoA + reduced [electron-transfer flavoprotein]. A medium-chain fatty acid has an aliphatic tail containing 6 to 12 carbons.

Genes annotated directly (4):
- ACADL (acyl-CoA dehydrogenase long chain): enables, IEA
- ACAD9 (acyl-CoA dehydrogenase family member 9): enables, IEA
- ACADM (acyl-CoA dehydrogenase medium chain): enables, IBA; IEA
- ACAD11 (acyl-CoA dehydrogenase family member 11): enables, IEA

Identifier: GO:0070991
Synonyms: MCAD activity
Parent terms: is a acyl-CoA dehydrogenase activity
